Organism: Homo sapiens
Source: Harmonizome dataset GO Biological Process Annotations 2015
Set type: biological process

Genes (95):
ACP1, CDC14A, CDC14B, CDC25A, CDC25B, CDC25C, CDKN3, DNAJC6, DUSP1, DUSP10, DUSP11, DUSP12, DUSP13B, DUSP14, DUSP15, DUSP16, DUSP18, DUSP19, DUSP2, DUSP21, DUSP22, DUSP23, DUSP26, DUSP28, DUSP29,
DUSP3, DUSP4, DUSP5, DUSP6, DUSP7, DUSP8, DUSP9, EYA1, EYA2, EYA3, EYA4, MDP1, MTM1, MTMR1, MTMR14, MTMR2, MTMR3, MTMR4, MTMR6, MTMR7, MTMR8, PGP, PTEN, PTP4A1, PTP4A2,
PTP4A3, PTPDC1, PTPMT1, PTPN1, PTPN11, PTPN12, PTPN13, PTPN14, PTPN18, PTPN2, PTPN20, PTPN21, PTPN22, PTPN23, PTPN3, PTPN4, PTPN5, PTPN6, PTPN7, PTPN9, PTPRA, PTPRB, PTPRC, PTPRD, PTPRE,
PTPRF, PTPRG, PTPRJ, PTPRK, PTPRM, PTPRN2, PTPRO, PTPRR, PTPRS, PTPRT, PTPRU, PTPRZ1, RNGTT, SSH1, SSH2, SSH3, TIMM50, TPTE, TPTE2, UBASH3B

Gene list: peptidyl-tyrosine dephosphorylation
The removal of phosphoric residues from peptidyl-O-phospho-tyrosine to form peptidyl-tyrosine. (Gene Ontology, GO_0035335)
Link: http://amigo.geneontology.org/amigo/term/GO:0035335
